Relations of Homo sapiens HADH in curated interaction databases, through Pathway Commons

HADH interacts with ACAA2 (BioGRID) [PMID 31536960]; ACAD9 (BioGRID) [PMID 32877691]; ACAT2 (BioGRID) [PMID 26344197]; ADH1A (BioGRID) [PMID 21988832]; AIFM1 (BioGRID) [PMID 31536960]; ALDOA (BioGRID) [PMID 31536960]; ANLN (BioGRID) [PMID 31586073]; ANXA4 (BioGRID) [PMID 35831314]; APP (BioGRID) [PMID 21832049]; AUH (BioGRID) [PMID 32877691]; BAG1 (BioGRID) [PMID 34428256]; BPHL (BioGRID) [PMID 35831314]; C1QBP (BioGRID) [PMID 32877691]; CCDC90B (BioGRID) [PMID 32877691]; CDC42 (BioGRID) [PMID 31478661]; CGRRF1 (BioGRID) [PMID 32614325]; CLIC3 (BioGRID) [PMID 26344197]; CLIC4 (BioGRID) [PMID 26344197]; CLK1 (BioGRID) [PMID 26167880]; CLPP (BioGRID) [PMID 31056398, 32628020]; COX17 (BioGRID) [PMID 31536960]; COX4I1 (BioGRID) [PMID 31536960]; COX8A (BioGRID) [PMID 34079125]; CS (BioGRID) [PMID 32877691, 34079125]; CUL4A (BioGRID) [PMID 32235678].
HADH interacts with CYCS (BioGRID) [PMID 31536960]; ETFA (BioGRID) [PMID 26344197]; ETFB (BioGRID) [PMID 26344197]; FASTKD2 (BioGRID) [PMID 32877691]; FASTKD5 (BioGRID) [PMID 32877691]; FBXL17 (BioGRID) [PMID 31560077]; FBXO7 (BioGRID) [PMID 27503909]; FKBP2 (BioGRID) [PMID 26344197, 31536960]; FSCN1 (BioGRID) [PMID 31298480]; FXN (BioGRID) [PMID 31536960]; GATD3 (BioGRID) [PMID 31536960, 32877691]; GFM1 (BioGRID) [PMID 32877691]; GLRX5 (BioGRID) [PMID 31536960]; GOT2 (BioGRID) [PMID 31536960]; GPI (BioGRID) [PMID 35831314]; HINT2 (BioGRID) [PMID 32877691]; HNF4A (BIND) [PMID 14988562]; HSCB (IntAct/BioGRID) [PMID 28380382]; HSPD1 (IntAct/BioGRID) [PMID 29568061]; IDH2 (BioGRID) [PMID 31536960]; KIF14 (BioGRID) [PMID 31586073]; LAP3 (BioGRID) [PMID 31536960]; LDHA (BioGRID) [PMID 35831314]; LRPPRC (BioGRID) [PMID 32877691]; LRRK2 (IntAct) [PMID 31046837].
HADH interacts with MALAT1 (BioGRID) [PMID 28973437]; MAPK3 (BioGRID) [PMID 19847302]; MARCHF2 (BioGRID) [PMID 32614325]; MDH2 (BioGRID) [PMID 32877691]; METTL15 (BioGRID) [PMID 32877691]; METTL17 (BioGRID) [PMID 32877691]; MMAB (BioGRID) [PMID 26344197]; MOV10 (BioGRID) [PMID 22658674]; MRPL11 (BioGRID) [PMID 32877691]; MRPL58 (BioGRID) [PMID 32877691]; MRPS26 (BioGRID) [PMID 32877691]; MRRF (BioGRID) [PMID 32877691]; MTG2 (BioGRID) [PMID 32877691]; MTIF2 (BioGRID) [PMID 32877691]; MTPN (BioGRID) [PMID 31536960]; MTRES1 (BioGRID) [PMID 32877691]; MTRF1L (BioGRID) [PMID 32877691]; MTRFR (BioGRID) [PMID 32877691]; NEK7 (IntAct/BioGRID) [PMID 32707033]; NOS2 (BioGRID) [PMID 31536960]; NTRK1 (BioGRID) [PMID 25921289]; NXF1 (BioGRID) [PMID 22658674]; PDHA1 (BioGRID) [PMID 34079125]; PITPNA (BioGRID) [PMID 26344197]; PJA2 (BioGRID) [PMID 35918402].
HADH interacts with PMPCA (BioGRID) [PMID 31536960, 32877691]; PMPCB (BioGRID) [PMID 32877691]; PRDX2 (BioGRID) [PMID 31536960]; PRKN (BioGRID) [PMID 35256949]; PSMA1 (BioGRID) [PMID 26344197]; PSMA2 (BioGRID) [PMID 26344197]; PSMB8 (BioGRID) [PMID 26344197]; PSMD14 (BioGRID) [PMID 35530310]; PTPN14 (IntAct) [PMID 22898364]; RAB11B (BioGRID) [PMID 31536960]; RAD1 (IntAct/BioGRID) [PMID 24981860]; RHOG (BioGRID) [PMID 31871319]; RNF103 (BioGRID) [PMID 32614325]; RNFT1 (BioGRID) [PMID 32614325]; RSU1 (BioGRID) [PMID 26344197]; RTN4 (BioGRID) [PMID 35271311]; SF1 (BioGRID) [PMID 26344197]; SLC2A4 (HPRD) [PMID 10068455]; SPR (BioGRID) [PMID 31536960]; SSBP1 (BioGRID) [PMID 32877691]; STAT1 (BioGRID) [PMID 21988832]; TBRG4 (BioGRID) [PMID 32877691]; TFAM (BioGRID) [PMID 32877691]; TPP1 (BioGRID) [PMID 31536960]; TRAP1 (BioGRID) [PMID 34079125].
HADH interacts with TRIM67 (BioGRID) [PMID 36215168]; TRUB2 (BioGRID) [PMID 32877691]; TSFM (BioGRID) [PMID 32877691]; TUFM (BioGRID) [PMID 32877691]; TXN (BioGRID) [PMID 31536960]; TXN2 (BioGRID) [PMID 31536960]; TXNDC12 (BioGRID) [PMID 31536960]; UBA5 (IntAct/BioGRID) [PMID 20562859]; UBE2N (BioGRID) [PMID 26344197]; VCP (BioGRID) [PMID 35562734]; VWA8 (BioGRID) [PMID 32877691]; ZRANB1 (BioGRID) [PMID 35944360].